Disease: spermatogenic failure 75
Species: Rattus norvegicus
Database: Alliance of Genome Resources disease annotations
Description: A spermatogenic failure characterized by nonobstructive azoospermia resulting from maturation arrest at the spermatocyte stage that has material basis in homozygous or compound heterozygous mutation in the SHOC1 gene on chromosome 9q31.3.
Identifier: DOID:0070574
Synonyms: SHOC1-RELATED CONDITION; SPGF75
Parent terms: is a autosomal recessive disease; is a spermatogenic failure
Evidence codes: IEA electronic annotation

Associated genes (1):
- Shoc1 (shortage in chiasmata 1): implicated via orthology, IEA based on SHOC1 (Hsa)
